# pruritus

Organism: Homo sapiens
Source: Harmonizome dataset HPO Gene-Disease Associations
Set type: phenotype
Association: gene-phenotype associations by mapping disease genes to disease phenotypes
Measurement: association by data aggregation

Pruritus is an itch or a sensation that makes a person want to scratch. This term refers to an abnormally increased disposition to experience pruritus. (Human Phenotype Ontology, HP_0000989)

Genes (70):
ABCA12, ABCB11, ABCB4, ABCC6, ADA, ALOX12B, ALOXE3, APCDD1, AQP5, ATP2A2, ATP8B1, BAAT, CARD14, CARD9, CDSN, CERS3, CHD7, CLEC7A, COL7A1, CYP4F22, CYP7B1, DCLRE1C, DNASE1L3, DSG4, EPHX1,
EPOR, FECH, FH, HLA-DRA, HSD3B7, IL17F, IL17RA, IL2RG, IL31RA, IL7R, JAK2, KIT, LBR, LIG4, LIPA, LIPH, LIPN, LPAR6, MC1R, MMP1, MPL, MVK, NIPAL4, NLRP3, NRAS,
OSMR, PDGFRA, PEPD, PKP1, PNPLA1, PTPN3, RAG1, RAG2, RMRP, RPL21, SCN9A, SNRPE, STAT1, STAT3, TET2, TGM1, THPO, TJP2, TRAF3IP2, TRPV3

Link: http://compbio.charite.de/hpoweb/showterm?id=HP:0000989
